ornithine decarboxylase activity
Schizosaccharomyces pombe, Gene Ontology annotations

Catalysis of the reaction: L-ornithine + H+ = CO2 + putrescine.

Identifier: GO:0004586
Parent terms: is a carboxy-lyase activity
Aspect: molecular function
Evidence codes: IBA biological aspect of ancestor; IEA electronic annotation; ISS sequence or structural similarity

Genes annotated directly (1):
- spe1 (ornithine decarboxylase Spe1): enables, IEA; ISS; IBA
